Gene list: PMC12229924-ab-24-0861-Supplementary-3.pdf-7-DMRT2_DMRT2
Species: Homo sapiens
Database: Harmonizome dataset Rummagene Transcription Factor Associations 2026
Study: PMC12229924
Set type: transcription factor
Association: gene-transcription factor associations from automated text-mining of biomedical literature
Measurement: association by text-mining

Genes (21):
LMO3, CAPN3, GP9, BPIFC, PLCXD3, KCNK13, SHOX, SLC4A1, TMEM71, TIFA, TFAP2B, CD1B, ACTC1, EGF, NKX2-5, SOX17, SRL, F2RL1, IDH2, TBX20, STOML3
